Organism: Homo sapiens
Source: Harmonizome dataset InterPro Predicted Protein Domain Annotations
Set type: protein domain
Association: protein-protein domain associations by sequence similarity to domain signatures
Measurement: association by computational motif search

Genes (86):
MYO1D, RASGRF2, MYO1C, MYO6, DRC10, MYH6, RNF32, MYO1G, XKR7, MYO5B, MYO3B, MYO7B, MYH14, IQGAP1, SCN5A, SCN8A, INVS, MYO10, IQCE, MYO1B, IQSEC1, MYO15A, MYH7, IQGAP3, DRC11,
MYO3A, IQCF5, MYH7B, NRGN, LRRIQ3, MYO16, UBE3C, DCAF6, IQCC, DRC9, UBE3B, MYO7A, MYH1, CAMTA2, IQCF1, PPEF1, RASGRF1, ADGB, MYO18B, MYO9B, IQCF3, LRRIQ4, SCN7A, MYH10, MYO5A,
IQCH, SPA17, SPATA17, CEP97, SCN2A, MYH8, SCN3A, MYH4, IQCB1, MYO1F, MYO1A, MYO5C, CAMTA1, SCN1A, IQCF6, IQSEC3, MYO1E, IQSEC2, MYO9A, SCN4A, IQCN, MYH9, MYH13, MYO18A, IQGAP2,
IQCF2, LRRIQ1, MYH2, MYH3, SCN9A, PPEF2, GAP43, MYH11, ASPM, OBSCN, MYO19

Gene list: IQ motif, EF-hand binding site
Link: https://www.ebi.ac.uk/interpro/entry/IPR000048
